Organism: Danio rerio
Source: ZFIN single-gene phenotypes, by affected structure or process
Aspect: biological process

Genes whose perturbation gives this phenotype (1):
- myh11a (myosin, heavy chain 11a, smooth muscle): (disrupted) myh11a<m498/m498> ZDB-PUB-120927-26; (disrupted) myh11a<m498/m498>; p306Tg ZDB-PUB-120927-26

Phenotype: regulation of intestinal epithelial structure maintenance
Any process that modulates the rate, frequency, or extent of intestinal epithelial structure maintenance, a tissue homeostatic process required for the maintenance of the structure of the intestinal epithelium.
Identifier: GO:0060730
Parent terms: is a regulation of digestive system process
Regulates: regulates intestinal epithelial structure maintenance
